nicotinamide metabolic process (GO:0006769)
Homo sapiens, miEAA, GO Annotations indirect mature

microRNAs (10):
- hsa-miR-4768-3p
- hsa-miR-6500-3p
- hsa-miR-3614-5p
- hsa-miR-6086
- hsa-miR-124-3p
- hsa-miR-6765-5p
- hsa-miR-4433a-3p
- hsa-miR-377-5p
- hsa-miR-98-5p
- hsa-miR-1304-5p
